Organism: Mus musculus
Source: Mouse Genome Informatics, Mammalian Phenotype annotations of single-gene genotypes

Genes whose perturbation gives this phenotype (1):
- Nkx2-2 (NK2 homeobox 2): Nkx2-2<tm2.1Suss>/Nkx2-2<tm2.1Suss> PMID:22056672

Phenotype: increased pancreatic epsilon cell number
increase in the number of the endocrine cells found in the Islets of Langerhans that produce the hormone ghrelin
Identifier: MP:0009190
Parent terms: is a abnormal pancreatic epsilon cell number
